Organism: Mus musculus
Source: miEAA, miRWalk GO mature

microRNAs (15):
mmu-let-7b-5p, mmu-miR-124-3p, mmu-miR-146a-5p, mmu-miR-149-5p, mmu-miR-15a-5p, mmu-miR-181a-5p, mmu-miR-181b-5p, mmu-miR-19b-3p, mmu-miR-206-3p, mmu-miR-24-3p, mmu-miR-301b-3p, mmu-miR-34a-5p, mmu-miR-34b-5p, mmu-miR-541-5p, mmu-miR-7b-5p

microRNA set: GO0004857 enzyme inhibitor activity
